# Reduced alpha-methylacyl-CoA racemase activity in cultured fibroblasts

Organism: Homo sapiens
Source: Human Phenotype Ontology gene annotations

Activity of alpha-methylacyl-CoA racemase (AMACR; EC 5.1.99.4) below the lower limit of normal in cultured fibroblasts.

Genes with this phenotype in their diseases (1):
- AMACR (alpha-methylacyl-CoA racemase): alpha-methylacyl-CoA racemase deficiency (OMIM:614307, 3/3)

Identifier: HP:6000134
Parent terms: is a Abnormal enzyme activity in cultured fibroblasts
